Regulator: SMG6 (SMG6 nonsense mediated mRNA decay factor)
Species: Homo sapiens
Database: RegNetwork

Targets (1):
UPF1
